Organism: Homo sapiens
Source: DisGeNET, all sources
Class: Congenital Abnormality

Score 0.1 to 0.3 (23):
- RUNX2 (RUNX family transcription factor 2)
- EXT2 (exostosin glycosyltransferase 2)
- LBR (lamin B receptor)
- LMNA (lamin A/C)
- MPL (MPL proto-oncogene, thrombopoietin receptor)
- NOTCH2 (notch receptor 2)
- PTCH1 (patched 1)
- TBCE (tubulin folding cofactor E)
- TRIP11 (thyroid hormone receptor interactor 11)
- FIG4 (FIG4 phosphoinositide 5-phosphatase)
- HDAC6 (histone deacetylase 6)
- ZMPSTE24 (zinc metallopeptidase STE24)
- SEC23A (SEC23 homolog A, COPII component)
- SLC25A24 (solute carrier family 25 member 24)
- PHF21A (PHD finger protein 21A)
- VAC14 (VAC14 component of PIKFYVE complex)
- SLC25A19 (solute carrier family 25 member 19)
- ALX4 (ALX homeobox 4)
- FAM111A (FAM111 trypsin like peptidase A)
- P3H1 (prolyl 3-hydroxylase 1)
- ALG9 (ALG9 alpha-1,2-mannosyltransferase)
- ANTXR1 (ANTXR cell adhesion molecule 1)
- TAPT1 (transmembrane anterior posterior transformation 1)

Disease: Defect of skull ossification
UMLS: C0432073
